Gene-disease associations from all sources, text mining included, DisGeNET
Organism: Homo sapiens

Akinetic rigid syndrome: JPH3
Al Awadi syndrome: WNT7A
Al-Gazali Syndrome: B3GALT6
Alagille Syndrome 1: JAG1, NOTCH2
Alagille Syndrome 2: NOTCH2, JAG1
Alanine Aminotransferase Increased: NSMCE2
Alanine measurement: PRODH, DLGAP1, ASPG
Albers-Schonberg Disease, Autosomal Recessive: TCIRG1, CCDC154
Albinism, Tyrosinase-Negative: TYR, MITF
Albinism, Tyrosinase-Positive: MITF, TYR
Albinism, Yellow-Mutant: MITF, TYR
Alcohol Related Neurodevelopmental Disorder: ANK3, CAT, NOS1, RPS6KA1, BPIFA1
Alcohol Toxicity: ATOH1, CCND2
Alcohol Withdrawal-Induced Major Motor Seizure: SLC29A1
Alcohol consumption during pregnancy: HPRT1
Alcohol dependence with withdrawal, unspecified: DRD2, SLC6A3
Alcohol-Induced Disorders, Nervous System: CIRBP, AIF1
Alcohol-Related Hepatocellular Carcinoma: MIR126
Alcohol-induced chronic pancreatitis: CEL, HPGDS
Alcoholic Neuropathy: IGF1, IGF1R, IGF2, ALDH2, ADH1B
Alcoholic blackout: GABRA1, KCND2, NELL1, NOS2
Alcoholic brain damage: TKT
Alcoholic gastritis: CASP1
Aldosterone Synthase Deficiency: CYP11B2
Aldosterone-Producing Adrenal Cortex Adenoma: ATP1A1, ATP2B3
Aleutian Mink Disease: PTPN11, IVNS1ABP
Alice in Wonderland Syndrome: SMUG1
Allan-Herndon-Dudley syndrome (AHDS): SLC16A2, SLCO1C1, THRB, TRH, VDAC1
Allergic Bronchopulmonary Mycosis: IL4
Allergic diarrhea: TSLP
Allergic disorder: IL5, IL13, IL15, MIR375
Allergic disorder of respiratory system: AGXT
Allergic enteritis: CCR8, IL5
Allergic fungal sinusitis: SFTPD, CTSB, HLA-DQB1
Allergic keratoconjunctivitis: TSLP
Allergic reaction to insect bite: IL5, ECA1, IL31
Allergic rhinoconjunctivitis: CD14, IL2RA, IL4R, ISG20, TLR4
Allergic sinusitis: CD44
Allergy to chlorpromazine: HLA-B
Allergy to fish: PVALB, AGXT, SERPING1
